Gene-disease associations from all sources, text mining included, DisGeNET
Organism: Homo sapiens
Each line gives the genes, then the name.

CRH, EDNRA, EDNRB, NOS3 -> Hepatic cancer metastatic
SST, SMUG1 -> Hepatic cyst infection
JAG1, NOTCH2 -> Hepatic ductular hypoplasia
AFP, IDO1, NR3C2, GNMT -> Hepatic fibrosis and cirrhosis
PHKG2 -> Hepatic glycogen storage
PTH -> Hepatic hemosiderosis
PKD1 -> Hepatic hypertrophy
CP -> Hepatic infarction
BCL2, BCR, MS4A1, KRT20, SERHL -> Hepatic lymphoma
MAP3K5, FBXW5 -> Hepatic metabolic disorders
ETFA, ETFB, ETFDH -> Hepatic periportal necrosis
HMGB1, IL13, MIRLET7B, MIR21 -> Hepatic schistosomiasis
CXCL1 -> Hepatic sclerosis
KRIT1 -> Hepatic vascular malformations
SP110, SP140 -> Hepatic venoocclusive disease with immunodeficiency
AR, GPT -> Hepatitis B flare
XRCC1, IFNL3, MIR146A, MIR196A2 -> Hepatitis Virus-Related Hepatocellular Carcinoma
GPT, VDR -> Hepatitis flare
HLA-DRB1, IL4, PDCD1, RBM45 -> Hepatitis in children
MGMT -> Hepatitis viral infections
CYP2E1, HMGCR -> Hepatitis, Chronic, Drug-Induced
F10, FGL2 -> Hepatitis, Viral, Human
ASPH, TP53 -> Hepatobiliary neoplasm
AFP, EGFR -> Hepatoblastoma non-resectable
PTH, PTHLH -> Hepatocellular carcinoma, scirrhous
SLC10A1 -> Hepatocellular jaundice
HGF, HGFAC, HAO1 -> Hepatocyte Growth Factor Measurement
UROD, HPSE, C20orf181 -> Hepatoerythropoietic Porphyria
ELN, C4orf54 -> Hepatoportal sclerosis
MYRF -> Hepatopulmonary fusion
HLA-DQB1, APOE, IFNG, VWF -> Hepatosplenic schistosomiasis
SERPING1, C1S -> Hereditary Angioedema Type I
SERPING1, C1S -> Hereditary Angioedema Type II
F12, GRK6, SERPING1, KNG1 -> Hereditary Angioedema Type III
SERPING1, C1S -> Hereditary Angioedema Types I and II
SERPINC1, F10, PROS1 -> Hereditary Antithrombin Deficiency
SERPING1 -> Hereditary C1 esterase inhibitor deficiency - deficient factor
SERPING1 -> Hereditary C1 esterase inhibitor deficiency - dysfunctional factor
CST3, ITM2B, APP -> Hereditary Cerebral Amyloid Angiopathy, Icelandic Type
NKX2-1, CACNA2D2, PDE2A -> Hereditary Chorea
